Malaria
Homo sapiens, miEAA, KEGG mature

microRNAs (522):
hsa-miR-3179, hsa-miR-4753-3p, hsa-miR-4262, hsa-miR-1273h-3p, hsa-miR-4320, hsa-miR-142-3p, hsa-miR-378j, hsa-miR-1275, hsa-miR-4784, hsa-miR-4518, hsa-miR-6870-5p, hsa-miR-181b-2-3p, hsa-miR-5572, hsa-miR-6855-3p, hsa-miR-1256, hsa-miR-6856-3p, hsa-miR-3187-3p, hsa-miR-3183, hsa-miR-4281, hsa-miR-545-3p, hsa-miR-365b-3p, hsa-miR-942-5p, hsa-miR-15b-5p, hsa-miR-3916, hsa-miR-1277-5p,
hsa-miR-548am-3p, hsa-miR-548aq-3p, hsa-miR-7-5p, hsa-miR-4668-5p, hsa-miR-3664-5p, hsa-miR-1247-3p, hsa-miR-411-3p, hsa-miR-3529-3p, hsa-miR-6824-3p, hsa-miR-181a-5p, hsa-miR-640, hsa-miR-1266-5p, hsa-miR-211-3p, hsa-miR-873-3p, hsa-miR-16-5p, hsa-miR-4782-5p, hsa-miR-378e, hsa-miR-141-3p, hsa-miR-377-5p, hsa-miR-422a, hsa-let-7g-3p, hsa-miR-3150b-3p, hsa-miR-1255b-5p, hsa-miR-1294, hsa-miR-106b-5p,
hsa-miR-222-3p, hsa-miR-4657, hsa-miR-3121-3p, hsa-miR-6873-3p, hsa-miR-661, hsa-miR-3609, hsa-miR-4469, hsa-miR-499a-3p, hsa-miR-221-3p, hsa-miR-637, hsa-miR-648, hsa-miR-4418, hsa-miR-365a-3p, hsa-miR-3690, hsa-miR-136-5p, hsa-miR-133a-3p, hsa-miR-633, hsa-miR-198, hsa-miR-6769b-3p, hsa-miR-494-3p, hsa-miR-455-3p, hsa-miR-4506, hsa-miR-5011-5p, hsa-miR-1264, hsa-miR-1252-3p,
hsa-miR-338-5p, hsa-miR-5009-5p, hsa-miR-4742-3p, hsa-miR-26a-5p, hsa-miR-6878-3p, hsa-miR-509-3-5p, hsa-miR-200a-3p, hsa-miR-6797-5p, hsa-miR-7110-3p, hsa-miR-1910-3p, hsa-miR-433-3p, hsa-miR-574-5p, hsa-miR-6785-5p, hsa-miR-30a-3p, hsa-miR-4756-5p, hsa-miR-107, hsa-miR-340-5p, hsa-miR-6074, hsa-let-7c-5p, hsa-miR-129-1-3p, hsa-miR-4480, hsa-miR-378h, hsa-miR-5688, hsa-miR-485-5p, hsa-miR-4764-3p,
hsa-miR-3937, hsa-miR-6832-3p, hsa-let-7a-5p, hsa-miR-23b-3p, hsa-miR-27b-3p, hsa-miR-6787-5p, hsa-miR-409-3p, hsa-miR-4276, hsa-miR-302a-3p, hsa-miR-3065-5p, hsa-miR-4677-5p, hsa-miR-548g-3p, hsa-miR-4436b-3p, hsa-miR-299-3p, hsa-miR-4677-3p, hsa-miR-19a-3p, hsa-miR-6876-5p, hsa-miR-26b-5p, hsa-miR-577, hsa-miR-6511a-5p, hsa-miR-6740-3p, hsa-miR-29a-3p, hsa-miR-3941, hsa-miR-3152-3p, hsa-miR-491-5p,
hsa-miR-146a-5p, hsa-miR-545-5p, hsa-miR-4672, hsa-miR-130a-5p, hsa-miR-148b-3p, hsa-miR-190a-3p, hsa-miR-6768-5p, hsa-miR-448, hsa-miR-3615, hsa-miR-34c-5p, hsa-miR-548c-3p, hsa-miR-495-3p, hsa-miR-206, hsa-miR-17-3p, hsa-miR-3202, hsa-miR-650, hsa-miR-2116-5p, hsa-miR-155-5p, hsa-let-7i-5p, hsa-miR-1303, hsa-miR-4649-3p, hsa-miR-3193, hsa-let-7f-5p, hsa-miR-518a-5p, hsa-miR-141-5p,
hsa-miR-3145-5p, hsa-miR-31-5p, hsa-miR-204-5p, hsa-miR-10b-5p, hsa-miR-4513, hsa-miR-6859-5p, hsa-miR-520b-3p, hsa-miR-296-3p, hsa-miR-34a-3p, hsa-miR-9500, hsa-miR-3127-3p, hsa-miR-6737-5p, hsa-miR-6814-5p, hsa-miR-1257, hsa-miR-4768-3p, hsa-miR-194-5p, hsa-miR-197-3p, hsa-miR-548aj-3p, hsa-miR-5680, hsa-miR-92a-3p, hsa-miR-4643, hsa-miR-6516-5p, hsa-miR-142-5p, hsa-miR-3686, hsa-miR-4778-3p,
hsa-miR-6879-5p, hsa-miR-223-3p, hsa-miR-603, hsa-miR-548ae-3p, hsa-miR-96-3p, hsa-miR-23a-3p, hsa-miR-6793-3p, hsa-miR-526b-5p, hsa-miR-6516-3p, hsa-miR-1260b, hsa-miR-10a-5p, hsa-miR-34b-3p, hsa-miR-3685, hsa-miR-8485, hsa-miR-1205, hsa-miR-938, hsa-miR-4728-5p, hsa-miR-193a-3p, hsa-miR-34b-5p, hsa-miR-4738-3p, hsa-miR-4637, hsa-miR-590-5p, hsa-miR-8084, hsa-miR-145-5p, hsa-miR-562,
hsa-miR-887-3p, hsa-miR-1-5p, hsa-miR-449a, hsa-miR-1468-3p, hsa-miR-199a-3p, hsa-miR-92a-2-5p, hsa-miR-4723-5p, hsa-miR-1265, hsa-miR-486-5p, hsa-miR-4701-3p, hsa-miR-6844, hsa-miR-106a-5p, hsa-miR-631, hsa-miR-4525, hsa-miR-6825-5p, hsa-miR-4647, hsa-miR-4529-5p, hsa-miR-6515-3p, hsa-miR-1908-5p, hsa-miR-155-3p, hsa-miR-3678-3p, hsa-miR-219b-3p, hsa-miR-183-5p, hsa-miR-509-5p, hsa-miR-130b-5p,
hsa-miR-4659b-3p, hsa-miR-4662b, hsa-miR-574-3p, hsa-miR-503-5p, hsa-miR-4491, hsa-miR-6812-5p, hsa-miR-154-5p, hsa-miR-4500, hsa-miR-6126, hsa-miR-4722-5p, hsa-miR-329-3p, hsa-miR-665, hsa-miR-202-3p, hsa-miR-3934-5p, hsa-miR-518c-5p, hsa-miR-193b-5p, hsa-miR-137-3p, hsa-miR-630, hsa-miR-21-5p, hsa-miR-2467-5p, hsa-miR-487b-3p, hsa-miR-4743-3p, hsa-miR-17-5p, hsa-miR-582-5p, hsa-miR-4279,
hsa-miR-27a-3p, hsa-miR-452-5p, hsa-miR-20b-3p, hsa-miR-203a-3p, hsa-let-7g-5p, hsa-miR-3616-3p, hsa-miR-10a-3p, hsa-miR-940, hsa-miR-944, hsa-miR-182-5p, hsa-miR-29b-3p, hsa-miR-211-5p, hsa-miR-5681a, hsa-miR-6808-5p, hsa-miR-503-3p, hsa-miR-6756-5p, hsa-miR-125b-5p, hsa-miR-133b, hsa-miR-3658, hsa-miR-135b-5p, hsa-miR-378a-5p, hsa-miR-449b-5p, hsa-miR-186-5p, hsa-miR-663a, hsa-miR-1236-3p,
hsa-miR-4499, hsa-miR-4476, hsa-miR-567, hsa-miR-4698, hsa-miR-149-3p, hsa-miR-4326, hsa-miR-146b-5p, hsa-miR-662, hsa-miR-4778-5p, hsa-miR-3137, hsa-miR-224-5p, hsa-miR-510-5p, hsa-miR-6777-5p, hsa-miR-764, hsa-miR-2467-3p, hsa-miR-4683, hsa-miR-3125, hsa-miR-4768-5p, hsa-miR-143-3p, hsa-miR-5694, hsa-miR-6884-5p, hsa-let-7b-5p, hsa-miR-144-3p, hsa-miR-4655-5p, hsa-miR-125a-5p,
hsa-miR-24-3p, hsa-miR-6798-5p, hsa-miR-320a-3p, hsa-miR-3163, hsa-miR-335-5p, hsa-miR-218-5p, hsa-miR-101-5p, hsa-miR-297, hsa-miR-4659a-3p, hsa-miR-7515, hsa-miR-130a-3p, hsa-miR-379-3p, hsa-miR-3975, hsa-miR-23c, hsa-miR-1208, hsa-miR-378f, hsa-miR-6760-3p, hsa-miR-7-1-3p, hsa-miR-652-5p, hsa-miR-101-3p, hsa-miR-30a-5p, hsa-miR-212-5p, hsa-miR-548j-3p, hsa-miR-93-5p, hsa-miR-378d,
hsa-miR-23a-5p, hsa-miR-4719, hsa-miR-6888-5p, hsa-miR-4771, hsa-miR-6790-3p, hsa-miR-302f, hsa-miR-6741-3p, hsa-miR-4694-3p, hsa-miR-6766-5p, hsa-miR-98-5p, hsa-miR-1470, hsa-miR-361-3p, hsa-miR-3661, hsa-miR-670-3p, hsa-miR-4537, hsa-miR-378b, hsa-miR-6821-3p, hsa-miR-6807-5p, hsa-miR-888-3p, hsa-miR-6857-5p, hsa-miR-1-3p, hsa-miR-5690, hsa-miR-4438, hsa-miR-199a-5p, hsa-miR-6865-3p,
hsa-miR-8058, hsa-miR-7843-5p, hsa-miR-4433a-3p, hsa-miR-4495, hsa-miR-3188, hsa-miR-3170, hsa-miR-6504-3p, hsa-miR-100-3p, hsa-miR-3127-5p, hsa-miR-3191-5p, hsa-miR-410-3p, hsa-miR-4302, hsa-miR-3190-5p, hsa-miR-4270, hsa-miR-7853-5p, hsa-miR-4739, hsa-miR-129-2-3p, hsa-miR-6756-3p, hsa-miR-939-5p, hsa-miR-627-3p, hsa-miR-1228-3p, hsa-miR-6833-3p, hsa-miR-378i, hsa-miR-548ah-3p, hsa-miR-346,
hsa-miR-132-3p, hsa-miR-8064, hsa-miR-4316, hsa-miR-3929, hsa-miR-6839-5p, hsa-miR-320c, hsa-miR-5702, hsa-miR-34a-5p, hsa-miR-380-3p, hsa-miR-451a, hsa-miR-4652-3p, hsa-miR-5706, hsa-miR-6883-5p, hsa-miR-6715b-3p, hsa-miR-22-5p, hsa-miR-4632-5p, hsa-miR-125a-3p, hsa-miR-19b-3p, hsa-miR-423-5p, hsa-miR-4257, hsa-miR-4723-3p, hsa-miR-625-5p, hsa-miR-6736-5p, hsa-miR-302c-3p, hsa-miR-148a-3p,
hsa-miR-6872-3p, hsa-miR-4426, hsa-miR-1249-5p, hsa-miR-3189-3p, hsa-miR-4252, hsa-miR-4493, hsa-miR-499b-3p, hsa-miR-124-3p, hsa-miR-4667-3p, hsa-miR-362-3p, hsa-miR-6754-5p, hsa-miR-6762-5p, hsa-miR-105-5p, hsa-miR-375-3p, hsa-miR-6847-5p, hsa-miR-6889-5p, hsa-miR-6893-5p, hsa-miR-3665, hsa-miR-9-5p, hsa-miR-657, hsa-miR-378a-3p, hsa-miR-6809-3p, hsa-miR-185-5p, hsa-miR-126-3p, hsa-miR-302d-3p,
hsa-miR-4522, hsa-miR-15a-5p, hsa-miR-32-5p, hsa-miR-766-5p, hsa-miR-205-5p, hsa-miR-187-3p, hsa-miR-3186-3p, hsa-miR-5698, hsa-miR-7-2-3p, hsa-miR-1321, hsa-miR-877-3p, hsa-miR-3612, hsa-miR-6895-3p, hsa-miR-6735-5p, hsa-miR-378c, hsa-miR-149-5p, hsa-miR-425-5p, hsa-miR-6499-3p, hsa-miR-4441, hsa-miR-181b-5p, hsa-let-7d-5p, hsa-miR-1255a, hsa-miR-6826-3p, hsa-miR-5003-5p, hsa-miR-6086,
hsa-miR-4478, hsa-miR-6764-3p, hsa-miR-15a-3p, hsa-miR-345-5p, hsa-miR-122-5p, hsa-miR-384, hsa-miR-3691-3p, hsa-miR-510-3p, hsa-miR-675-3p, hsa-miR-181d-5p, hsa-miR-153-5p, hsa-miR-4756-3p, hsa-miR-4455, hsa-miR-802, hsa-miR-6845-3p, hsa-miR-3922-5p, hsa-miR-466, hsa-miR-455-5p, hsa-miR-4446-5p, hsa-miR-92b-3p, hsa-miR-7111-5p, hsa-miR-6733-3p, hsa-miR-1307-3p, hsa-miR-1343-5p, hsa-let-7e-5p,
hsa-miR-3116, hsa-miR-20a-5p, hsa-miR-4528, hsa-miR-4789-5p, hsa-miR-6855-5p, hsa-miR-23b-5p, hsa-miR-6819-5p, hsa-miR-7160-5p, hsa-miR-4458, hsa-miR-139-5p, hsa-miR-1827, hsa-miR-6732-3p, hsa-miR-506-5p, hsa-miR-552-3p, hsa-miR-7151-3p, hsa-miR-619-3p, hsa-miR-1262, hsa-miR-6867-5p, hsa-miR-5092, hsa-miR-605-3p, hsa-miR-519d-5p, hsa-miR-675-5p, hsa-miR-4450, hsa-miR-6767-5p, hsa-miR-29b-1-5p,
hsa-miR-6818-3p, hsa-miR-4536-5p, hsa-miR-8070, hsa-miR-3149, hsa-miR-5010-5p, hsa-miR-144-5p, hsa-miR-324-3p, hsa-miR-4789-3p, hsa-miR-449c-5p, hsa-miR-6864-5p, hsa-miR-6817-3p, hsa-miR-8080, hsa-miR-769-3p, hsa-miR-3679-3p, hsa-miR-6845-5p, hsa-miR-6077, hsa-miR-548x-3p, hsa-miR-593-3p, hsa-miR-744-5p, hsa-miR-4665-5p, hsa-miR-5582-5p, hsa-miR-181c-5p
